CLDND1 (Homo sapiens): relations recorded in curated interaction databases

CLDND1 interacts with ACVR1B (BioGRID) [PMID 33961781]; ADGRE5 (BioGRID) [PMID 33961781]; ADGRG6 (BioGRID) [PMID 33961781]; AHCY (IntAct) [PMID 28877994]; ALG3 (BioGRID) [PMID 26186194, 33961781]; APEX1 (BioGRID) [PMID 28986522]; ARL8B (BioGRID) [PMID 33961781]; ATP2A1 (BioGRID) [PMID 33961781]; B4GALT4 (IntAct/BioGRID) [PMID 26186194, 28514442, 33961781]; BMPR1A (IntAct/BioGRID) [PMID 26186194, 28514442, 33961781]; BSCL2 (BioGRID) [PMID 33961781]; CD81 (IntAct) [PMID 32900848]; CD93 (IntAct/BioGRID) [PMID 28514442, 33961781]; CDC42 (BioGRID) [PMID 31871319]; CMTM6 (BioGRID) [PMID 33961781]; COMT (BioGRID) [PMID 33961781]; CTTN (IntAct) [PMID 28877994]; CXCR1 (IntAct/BioGRID) [PMID 32296183]; DDR1 (BioGRID) [PMID 33961781]; DRD2 (IntAct/BioGRID) [PMID 28298427]; ENTREP1 (IntAct/BioGRID) [PMID 26186194, 28514442, 33961781]; FAM241A (BioGRID) [PMID 33961781]; FIBCD1 (BioGRID) [PMID 33961781]; GNA13 (BioGRID) [PMID 33961781]; GOLGA7 (IntAct/BioGRID) [PMID 26186194, 28514442, 33961781, 35271311].
CLDND1 interacts with GOLGA7B (BioGRID) [PMID 33961781]; GPR61 (IntAct/BioGRID) [PMID 32296183]; GPX8 (BioGRID) [PMID 33961781]; GYPA (IntAct/BioGRID) [PMID 28514442]; HAVCR2 (IntAct/BioGRID) [PMID 28514442, 33961781]; HNF4A (BIND) [PMID 14988562]; IFITM3 (BioGRID) [PMID 33961781]; ITGA8 (BioGRID) [PMID 33961781]; JAK1 (BioGRID) [PMID 33961781]; KIAA2013 (IntAct/BioGRID) [PMID 26186194, 28514442, 33961781]; LDLRAD1 (BioGRID) [PMID 33961781]; LYPD3 (IntAct/BioGRID) [PMID 26186194, 28514442, 33961781]; MAN1A1 (IntAct/BioGRID) [PMID 26186194, 28514442, 33961781]; MAN1A2 (IntAct/BioGRID) [PMID 26186194, 28514442, 33961781]; MICA (BioGRID) [PMID 33961781]; MMP14 (BioGRID) [PMID 33961781]; MT-CYB (IntAct/BioGRID) [PMID 28514442, 33961781]; MTNR1B (IntAct/BioGRID) [PMID 26514267]; MYADM (BioGRID) [PMID 33961781]; NAPA (IntAct) [PMID 28877994]; NAPG (IntAct) [PMID 28877994]; PHGDH (IntAct) [PMID 28877994]; PI4K2A (BioGRID) [PMID 33961781]; PITHD1 (BioGRID) [PMID 33961781]; PLEKHA7 (IntAct) [PMID 28877994].
CLDND1 interacts with PTPRD (BioGRID) [PMID 33961781]; PTPRF (BioGRID) [PMID 33961781]; QSOX2 (BioGRID) [PMID 33961781]; RAC1 (BioGRID) [PMID 31871319]; RAC3 (BioGRID) [PMID 31871319]; RHOA (BioGRID) [PMID 31871319]; RHOD (BioGRID) [PMID 31871319]; RHOF (BioGRID) [PMID 31871319]; RHOG (BioGRID) [PMID 31871319]; RHOQ (BioGRID) [PMID 31871319]; RIGI (BioGRID) [PMID 32513696]; RNF149 (BioGRID) [PMID 33961781]; RPN1 (IntAct) [PMID 28877994]; RPRD1B (IntAct) [PMID 28877994]; RPSA (IntAct) [PMID 28877994]; RRBP1 (IntAct) [PMID 28877994]; RSPRY1 (IntAct) [PMID 28877994]; RUSF1 (BioGRID) [PMID 33961781]; RXFP1 (BioGRID) [PMID 33961781]; SAFB (IntAct) [PMID 28877994]; SDC4 (IntAct) [PMID 28877994]; SEC13 (IntAct) [PMID 28877994]; SEC23A (IntAct) [PMID 28877994]; SEC23B (IntAct) [PMID 28877994]; SEC24C (IntAct) [PMID 28877994].
CLDND1 interacts with SEC63 (BioGRID) [PMID 33961781]; SEH1L (IntAct) [PMID 28877994]; SEMA7A (IntAct) [PMID 28877994]; SEPHS1 (IntAct) [PMID 28877994]; SEPTIN2 (IntAct) [PMID 28877994]; SEPTIN7 (IntAct) [PMID 28877994]; SERPINH1 (IntAct) [PMID 28877994]; SET (IntAct) [PMID 28877994]; SETD1A (IntAct) [PMID 28877994]; SF1 (IntAct) [PMID 28877994]; SFPQ (IntAct) [PMID 28877994]; SGF29 (IntAct) [PMID 28877994]; SGTA (IntAct) [PMID 28877994]; SH3GL1 (IntAct) [PMID 28877994]; SH3KBP1 (IntAct) [PMID 28877994]; SHKBP1 (IntAct) [PMID 28877994]; SIDT2 (BioGRID) [PMID 33961781]; SIPA1L3 (IntAct) [PMID 28877994]; SLBP (IntAct) [PMID 28877994]; SLC44A5 (IntAct/BioGRID) [PMID 28514442, 33961781]; SMN1 (IntAct) [PMID 28877994]; SMN2 (IntAct) [PMID 28877994]; SMTN (IntAct) [PMID 28877994]; SNRNP70 (IntAct) [PMID 28877994]; SNW1 (IntAct) [PMID 28877994].
CLDND1 interacts with SNX9 (IntAct) [PMID 28877994]; SORBS1 (IntAct) [PMID 28877994]; SORBS2 (IntAct) [PMID 28877994]; SPINT1 (IntAct) [PMID 28877994]; SPTAN1 (IntAct) [PMID 28877994]; SPTBN1 (IntAct) [PMID 28877994]; SQSTM1 (IntAct) [PMID 28877994]; SRC (IntAct) [PMID 28877994]; SRRM2 (IntAct) [PMID 28877994]; SRRT (IntAct) [PMID 28877994]; SSR1 (IntAct) [PMID 28877994]; STOML2 (IntAct) [PMID 28877994]; STON2 (IntAct) [PMID 28877994]; STX6 (BioGRID) [PMID 33961781]; STX7 (IntAct/BioGRID) [PMID 26186194, 28514442, 33961781]; TMCO1 (BioGRID) [PMID 33961781]; TMEFF1 (IntAct/BioGRID) [PMID 26186194, 28514442, 33961781]; TNFRSF10B (BioGRID) [PMID 33961781]; VNN2 (IntAct/BioGRID) [PMID 28514442, 33961781]; ZDHHC4 (IntAct/BioGRID) [PMID 32296183]; ZDHHC5 (IntAct/BioGRID) [PMID 26186194, 28514442, 33961781]; ZDHHC8 (IntAct/BioGRID) [PMID 26186194, 28514442, 33961781].